GO Biological Process Annotations
Organism: Homo sapiens
Source: Harmonizome
curated annotations of genes with biological processes

## modulation by host of viral catalytic activity
The process in which a host organism effects a change in the enzyme activity of a virus with which it is infected. (Gene Ontology, GO_0044867)
Genes: APCS, PTX3

## epithelial cell proliferation involved in renal tubule morphogenesis
Any epithelial cell proliferation that is involved in renal tubule morphogenesis. (Gene Ontology, GO_2001013)
Genes: MEF2C, MTSS1

## positive regulation of t cell mediated immune response to tumor cell
Any process that activates or increases the frequency, rate, or extent of a T cell mediated immune response to tumor cell. (Gene Ontology, GO_0002842)
Genes: HSPD1

## positive regulation of hyaluranon cable assembly
Any process that activates or increases the frequency, rate or extent of hyaluranon cable assembly. (Gene Ontology, GO_1900106)
Genes: BMP7, HAS3, HYAL1

## regulation of sodium ion export from cell
Any process that modulates the frequency, rate or extent of sodium ion export from cell. (Gene Ontology, GO_1903276)
Genes: ATP1B1, ATP1B2, ATP1B3, FXYD1

## positive regulation of acetylcholine secretion, neurotransmission
Any process that activates or increases the frequency, rate or extent of the regulated release of acetylcholine. (Gene Ontology, GO_0014057)
Genes: TACR2

## negative regulation of regulatory t cell differentiation
Any process that stops, prevents, or reduces the rate of differentiation of regulatory T cells. (Gene Ontology, GO_0045590)
Genes: CTLA4, IRF1, TNFSF4

## negative regulation of nitric-oxide synthase biosynthetic process
Any process that stops, prevents, or reduces the frequency, rate or extent of the chemical reactions and pathways resulting in the formation of a nitric-oxide synthase enzyme. (Gene Ontology, GO_0051771)
Genes: EDN1, GSTP1, PGGT1B, SELENOS

## positive regulation of ip-10 production
Any process that activates or increases the frequency, rate, or extent of production of IP-10. (Gene Ontology, GO_0071660)
Genes: MAVS

## negative regulation of protein phosphatase type 2b activity
Any process that stops or reduces the activity of the enzyme protein phosphatase type 2B. (Gene Ontology, GO_0032513)
Genes: CMYA5, FKBP1A, FKBP1B

## leukemia inhibitory factor signaling pathway
Any series of molecular signals initiated by the binding of leukemia inhibitory factor to a receptor on the surface of the target cell, and ending with regulation of a downstream cellular process, e.g. transcription. (Gene Ontology, GO_0048861)
Genes: CTF1, IL6ST, LIF, LIFR

## negative regulation of cell motility involved in cerebral cortex radial glia guided migration
The intracellular signaling pathway that results in the cessation of cell movement involved in lamination of the cerebral cortex. (Gene Ontology, GO_0021822)
Genes: BMERB1

## negative regulation of barbed-end actin filament capping
Any process that stops, prevents or reduces the frequency, rate or extent of barbed-end actin filament capping. (Gene Ontology, GO_2000813)
Genes: WASHC2C, CARMIL1

## cerebral cortex gabaergic interneuron differentiation
The process in which a relatively unspecialized cell acquires specialized features of a GABAergic interneuron residing in the cerebral cortex. (Gene Ontology, GO_0021892)
Genes: ASCL1, NKX2-1

## regulation of branching involved in lung morphogenesis
Any process that modulates the rate, frequency, or extent of the process in which a highly ordered sequence of patterning events generates the branched structures of the lung, consisting of reiterated combinations of bud outgrowth, elongation, and dichotomous subdivision of terminal units. (Gene Ontology, GO_0061046)
Genes: BMP4, CTNNB1, SOX9, TNF, WNT2, WNT2B

## polyprenol metabolic process
The chemical reactions and pathways involving polyprenols, prenols with more than 4 isoprenoid residues, which may be all-trans, or a mixture of cis and trans. (Gene Ontology, GO_0016093)
Genes: DPAGT1, DPM1, DPM2, SRD5A3

## positive regulation by organism of defense response of other organism involved in symbiotic interaction
Any process in which an organism activates, maintains or increases the frequency, rate or extent of the defense response of a second organism, where the two organisms are in a symbiotic interaction. (Gene Ontology, GO_0052510)
Genes: SLC25A6, TGFB1, TLR2

## negative regulation of protein phosphatase type 2a activity
Any process that stops or reduces the activity of the enzyme protein phosphatase type 2A. (Gene Ontology, GO_0034048)
Genes: MASTL, TIPRL

## negative regulation of interleukin-6-mediated signaling pathway
Any process that decreases the rate, frequency or extent of the series of molecular events generated as a consequence of interleukin-6 binding to a cell surface receptor. (Gene Ontology, GO_0070104)
Genes: PTPN2

## cell migration involved in coronary vasculogenesis
The orderly movement of a cell from one site to another that will contribute to the differentiation of an endothelial cell that will form the blood vessels of the heart. (Gene Ontology, GO_0060980)
Genes: TBX5

## response to cobalt ion
Any process that results in a change in state or activity of a cell or an organism (in terms of movement, secretion, enzyme production, gene expression, etc.) as a result of a cobalt ion stimulus. (Gene Ontology, GO_0032025)
Genes: ATF1, BNIP3, CASP8, CASP9, D2HGDH, SERPINF1

## positive regulation of nonmotile primary cilium assembly
Any process that activates or increases the frequency, rate or extent of nonmotile primary cilium assembly. (Gene Ontology, GO_1902857)
Genes: HAP1

## negative regulation of glucocorticoid metabolic process
Any process that stops, prevents, or reduces the frequency, rate or extent of the chemical reactions and pathways involving glucocorticoids. (Gene Ontology, GO_0031944)
Genes: ATP1A1, BMP2, BMP5, DKK3, REST

## positive regulation of mesenchymal to epithelial transition involved in metanephros morphogenesis
Any process that increases the rate, frequency or extent of the transition where a mesenchymal cell establishes apical/basolateral polarity, forms intercellular adhesive junctions, synthesizes basement membrane components and becomes an epithelial cell that will contribute to the shaping of the metanephros. (Gene Ontology, GO_0072108)
Genes: GDNF, LIF, PAX2, PAX8

## negative regulation of polyamine transmembrane transport
Any process that stops, prevents or reduces the frequency, rate or extent of polyamine transmembrane transport. (Gene Ontology, GO_1902268)
Genes: OAZ1, OAZ2, OAZ3

## blood vessel endothelial cell proliferation involved in sprouting angiogenesis
The multiplication or reproduction of blood vessel endothelial cells, resulting in the expansion of a cell population contributing to sprouting angiogenesis. (Gene Ontology, GO_0002043)
Genes: ACVRL1, BMP4, BMPER, ITGB1BP1, NRARP, SEMA5A

## regulation of cd4-positive, alpha-beta t cell proliferation
Any process that modulates the frequency, rate or extent of CD4-positive, alpha-beta T cell proliferation. (Gene Ontology, GO_2000561)
Genes: VSIR, CD55, XCL1

## splicing factor protein import into nucleus
The directed movement of a pre-mRNA splicing factor from the cytoplasm into the nucleus, across the nuclear membrane. (Gene Ontology, GO_0035048)
Genes: TNPO3

## maintenance of protein location in mast cell secretory granule
A process in which a protein is maintained in a secretory granule in a mast cell and prevented from moving elsewhere. (Gene Ontology, GO_0033370)
Genes: SRGN

## regulation of planar cell polarity pathway involved in outflow tract morphogenesis
Any process that modulates the frequency, rate or extent of planar cell polarity pathway involved in outflow tract morphogenesis. (Gene Ontology, GO_2000163)
Genes: LRP6

